# SH3GLB1

Organism: Homo sapiens
Source: Harmonizome dataset Pathway Commons Protein-Protein Interactions
Set type: interacting protein
Association: protein-protein associations from low-throughput or high-throughput protein-protein interaction data
Measurement: association by data aggregation

SH3-domain GRB2-like endophilin B1. This gene encodes a SRC homology 3 domain-containing protein. The encoded protein interacts with the proapoptotic member of the Bcl-2 family, Bcl-2-associated X protein (Bax) and may be involved in regulating apoptotic signaling pathways. This protein may also be involved in maintaining mitochondrial morphology. Alternate splicing results in multiple transcript variants. [provided by RefSeq, Sep 2011] (NCBI Entrez Gene Database, 51100)

Genes (571):
RIN1, ARAF, IGKV1-5, MVB12A, RB1, WDR36, RABGGTB, NAAA, CHEK1, RAP1A, HSPBP1, SIGMAR1, HIP1, ITPK1, SH3GL2, SNX1, NF1, RPS6KA3, CIB1, EXOC4, COG4, SFT2D2, WDFY1, MDH1, PICK1,
MAPK3, RAB3GAP2, KIF11, ERLIN2, ATG3, SH3KBP1, CLCN7, PDZD8, GYS1, DNM1L, DYNC1I2, GOLGA7, BIN1, NSF, USP7, TGFBRAP1, RHEB, BLOC1S4, MAPKAPK2, SNX6, EHD4, TBC1D15, LYN, PPP2R5D, RINT1,
SEPTIN9, CSNK2A2, NRBF2, SCAMP4, HOOK2, MYOF, ITCH, ACSF2, KLC2, EXOC1, PRKAG1, TTC19, URGCP, STARD7, PGK1, CALR, STK38, SNX3, ARPC2, OXSR1, SCAMP1, THG1L, CALU, ARHGAP8, RPS6KA4,
RAB20, LANCL1, ARFGEF2, WASHC5, TNK1, PCTP, GALC, PRKAR2A, PCYOX1, SNAPIN, COPB1, ATG14, ZNF207, SEPTIN7, BAIAP2, PTK2, ANKFY1, RAP2B, F8A1, VPS18, RRAS2, LEMD3, PLIN3, BAX, MON2,
DOCK1, NAPA, RHOG, TOE1, CDC23, CLPB, EPB41L2, GSK3B, PRKAB1, SEPTIN2, SCAMP3, KIFBP, SEPTIN10, VRK1, SKP1, STX12, TTN, MAPK13, SEC61G, KRI1, ACTR2, SEC61B, AP3S1, SRC, VPS33A,
WDR82, MYL6, PRKAA1, CASK, FLII, CHP1, LAP3, ARL2, NEDD1, TNFAIP8, PDS5B, USP9X, SYK, FLNC, PA2G4, APPL2, KLC4, VPS36, GOPC, NCAPG, NEK6, SEC61A1, FERMT1, STX17, ATP6V1E1,
ATG16L1, RANGAP1, DYNC1LI2, CISD2, MAPK14, VAPA, STAT1, PUM2, DOP1B, GNA11, SNAP29, SMC4, SNX15, IGHA1, FGD3, ZNRD2, SQSTM1, RMND1, TUBGCP2, GADD45G, CDIPT, RPS6KA1, TRIM28, ABR, SMC3,
SPC25, MAP2K4, RAP1GDS1, ACAP2, LAMP1, USP10, GOSR2, STEAP3, STX4, PTK2B, VPS35, ARPC1A, WDFY3, OSBPL11, AP3B1, WASH2P, SEC31A, TAOK3, MAPK8, COG5, AP1S1, RAC1, FGD4, RAB7A, ARL8B,
SNX13, PPP1CA, RIC8A, DUSP3, SEH1L, AP2A2, OSBPL8, TBC1D9B, SNX12, AGFG1, TSC1, KNTC1, SH3GLB2, VPS45, STAT3, MCM2, AP2M1, GNAQ, SCAMP2, SNX2, RSU1, CLTA, SUMO2, EHD1, EXOC8,
SEL1L, PDS5A, IRF9, VPS29, CAB39, EGFR, SACM1L, USE1, USO1, RHOF, PCDH18, RAB1A, SCFD2, CDK1, AP3M1, NIBAN2, GOSR1, VPS28, KLHDC10, XPOT, STAT5A, SNTB2, PIK3C3, NKIRAS2, ABI1,
STX18, DOCK5, ADAM9, RAB1B, LIN7C, SH2D3A, GPRC5A, TRAPPC4, ATP6V1H, DGKQ, SNX17, GTPBP1, AMPH, HAUS3, DNM2, CCDC12, BLOC1S2, MOB1B, CLASP2, ZWILCH, LRBA, FAM120A, SH3BP1, MTA1, OSBP,
CPLX1, LSG1, SNX27, PRKACA, TAGLN2, SNX4, SEPTIN11, AGL, GBA1, CSNK1D, VTA1, SNX5, STX7, KHDRBS1, RHOT1, LAMTOR3, BCAP31, ARFRP1, UVRAG, NEK9, CLN5, RABL2A, PPP2R2A, STXBP3, ATP6V1A,
GAPVD1, ARCN1, SMAD4, TRAPPC3, ARAP3, PLA2G4A, MVP, PTPN9, PSEN1, STAM, VPS11, TPRKB, ARF6, TBC1D4, MYL12B, ERGIC1, SCYL1, COPZ1, SELENBP1, PHLDA2, RAB43, APP, EXOC3, ITGB1BP2, PRKDC,
VAMP3, TJP2, REPS1, ECSIT, DTNBP1, VPS33B, RAB13, ATG12, MOSPD2, PTP4A1, ARL5A, OSBPL3, RAB9A, PGAM2, MTOR, GADD45GIP1, SYNJ1, MAP1S, DCTN2, CHMP6, MYO6, RAB25, AGK, XPO4, PMF1,
DDX27, VPS52, TM9SF1, LAMP2, AP2B1, GDI2, TELO2, MAPK1, SNX7, TRAPPC5, HAX1, ERBB3, ZW10, SRP72, SLC27A4, CALM1, ADRM1, PPM1B, TTI1, MYH10, PLEKHF2, RAB35, TAP1, SLC30A9, KLC1,
ATP6V1D, TCOF1, TECPR1, AP2A1, DYNLRB1, STX5, RALB, CDC42, PACSIN2, RANBP1, TBC1D1, GSTP1, RBX1, AP3D1, ARL6IP1, ZFPL1, STX3, ERGIC2, TAP2, GOLT1B, P3H1, EIF5B, ATP6V1C2, XPO7, GADD45A,
MAP2K2, CNN3, VPS25, MYH9, TSG101, VPS39, CTSA, TPD52L2, CUL2, ARHGEF1, PPT1, PLEKHA1, RPS6KA5, GOLPH3, CDC42BPB, EXOC6, TBC1D17, STXBP2, PIK3R4, VPS16, PGAM5, EPB41L5, VAPB, ARHGEF26, GM2A,
PTPN6, SGK3, ELMO3, TLN1, NAGLU, SNAP23, SH3GL1, IST1, ARHGEF10L, UBC, RUBCN, DYNC1LI1, LRRC59, SCARB2, EXOC7, EXOC2, SEPTIN8, ATP6V1B2, CKAP5, HIP1R, MAP2K3, FN1, PITPNA, RUFY1, COPE,
RRAS, ARHGAP18, RPL36AL, COG3, ARL15, ROCK1, NAPG, LPP, VASP, EDARADD, HLA-B, MAD2L1, DYNLL1, TMED1, UNC93B1, CDK11A, YKT6, SYNJ2BP, TXLNA, ADAM15, DIAPH1, SNF8, KIF5B, WASHC4, WLS,
SNX9, RAB18, NIF3L1, VPS37B, ARHGEF2, UBA5, VPS51, RAB5B, STAT6, YIF1A, VAC14, FIG4, STK39, HAUS1, ATP6V0C, EXPH5, JAK1, PHLDA3, SDF4, NCSTN, TAX1BP1, CDK5, NF2, ARHGAP1, GOLIM4,
SMC1A, ANXA9, ARFGEF1, CUX1, BLOC1S1, FKBP4, NRAS, RPA2, PPP2R1B, EXOC5, TAOK1, UBL7, ARHGAP17, RAB5A, PTPN1, RAB2A, HGS, RHOA, SHD, TBC1D10B, EPHB2, CDC42SE2, IMMT, AARSD1, SNX14,
UBD, PITPNM1, NSUN2, ILK, VPS26A, FNBP1L, ANAPC7, STAT5B, BNIP1, PSAP, AFG3L2, GOLPH3L, STOML2, RAB21, PLOD2, PDCD4, HSD17B12, NUDC, RUBCNL, HTT, PIK3R1, DNM1, SEC22B, WIPI1, RAB8A,
RALA, RHOT2, ATR, ATG5, ERBIN, SNX8, BECN1, COPB2, GRTP1, ARPC4, SMAD2, CDC42BPG, HOOK1, PLEK2, ATG16L2, ANXA6, TERF2, NEU1, ACTR3, GBF1, TMEM109

Link: http://www.ncbi.nlm.nih.gov/gene/51100
